Organism: Homo sapiens
Source: Enrichr library Jensen DISEASES
Set type: genes associated with a disease
Resource: http://diseases.jensenlab.org/

Genes (19):
UBE3B SOX14 HSPG2 MED12 FOXL2 KAT6B EIF4E3 SCARF2 GDF9 BRD1 CXXC4 GMEB1 NR2C1 PISRT1 BPESC1 COPB2 SETD5 CDIPT GPR27

Gene set: Blepharophimosis
